# ovarian germ cell cancer

Organism: Caenorhabditis elegans
Source: Alliance of Genome Resources disease annotations
Evidence codes: IEA electronic annotation

An ovarian cancer that originates in the germ (egg) cells of the ovary.

Associated genes (1):
- sem-4 (Spalt-like protein sem-4): marker via orthology, IEA based on SALL4 (Hsa)

Identifier: DOID:2156
Synonyms: germ cell neoplasm of ovary; germ cell tumor of ovary
Parent terms: is a ovarian cancer; is a germ cell cancer
